Organism: Homo sapiens
Source: miEAA, NPInter mature

microRNAs (7):
- hsa-miR-1298-5p
- hsa-miR-142-3p
- hsa-miR-9-5p
- hsa-miR-376c-3p
- hsa-miR-5590-3p
- hsa-miR-382-5p
- hsa-miR-3167

microRNA set: NONHSAG014615
